# WAY-389676

Organism: Homo sapiens
Source: Probes & Drugs

Targets (4):
- ALDH1A1 (aldehyde dehydrogenase 1 family member A1): biochemical pActivity 4.4
- HTT (huntingtin): biochemical pActivity 4.8
- RORC (RAR related orphan receptor C): biochemical pActivity 4.7
- TDP1 (tyrosyl-DNA phosphodiesterase 1): biochemical pActivity 4.35
